Gene set: LINC01918
Species: Homo sapiens
Database: Enrichr library lncHUB lncRNA Co-Expression
Set type: genes whose expression correlates most with the named gene across public RNA-seq samples
Resource: https://amp.pharm.mssm.edu/lnchub/

Genes (100):
ABCD1 ADGRG1 AGAP3 AGPAT1 ARSG ATAT1 BIN3 BIRC7 C10orf90 C1orf216 CAPG CAPN3 CDK2 CDK2AP1 CDK5R1 CFAP61 CHCHD6 CHST10 CHST11 CLCN7 COPS8 ENTHD1 FAM167B FAM209A FNTB
GAREM2 GPR137B GPR173 GPR45 GPR85 GYPC IFI27L2 IGSF8 ITPKB KCNAB2 KDM4D KIAA1549L KIAA1755 KIF3C LINGO1 LURAP1 LZTS1 MAD1L1 MC1R MFSD12 MGAT5B MICAL1 MITF MMP8 MYEF2
NAV2 NCKAP5L NKX2-6 NSG1 NUP93 PAEP PARVB PDE6D PFKFB4 PHACTR1 PLXNB3 PMEL POLR2F PRAME PRDM7 PSEN2 RAB33A RTF2 S100B SAMM50 SCML4 SDC3 SHISA4 SLAMF9 SLC27A3
SLC45A2 SLC5A4 SNCA SOX10 ST8SIA1 TMEM121 TMEM229B TP53TG3 TP53TG3B TP53TG3C TP53TG3D TP53TG3E TP53TG3F TRIM62 TRPM1 TRPV2 TSPAN10 TTLL1 TTYH2 TYR UBAP1L UCN2 USP11 VPS33B WIPI1
